Bone Marrow Failure and Diabetes Mellitus Syndrome
Homo sapiens, Rat Genome Database disease ontology annotations

An autosomal recessive disorder characterized by the onset of manifestations of bone marrow failure, such as anemia, thrombocytopenia, and dyserythropoiesis, in infancy or early childhood. Caused by homozygous mutation in the DUT gene on chromosome 15q15.

Identifier: DOID:9009085
Synonyms: BMFDMS
Parent terms: is a Congenital Bone Marrow Failure Syndromes; is a diabetes mellitus
Evidence codes: IAGP association of genotype and phenotype

Genes annotated directly (1):
- DUT (deoxyuridine triphosphatase): IAGP from OMIM; IAGP from ClinVar PMID:25741868
